GO term: MHC class I peptide loading complex
Species: Sus scrofa
Database: Gene Ontology annotations
Description: A large, multisubunit complex which consists of the MHC class I-beta 2 microglobulin dimer, the transporter associated with antigen presentation (TAP), tapasin (an MHC-encoded membrane protein), the chaperone calreticulin and the thiol oxidoreductase ERp57. Functions in the assembly of peptides with newly synthesized MHC class I molecules.
Identifier: GO:0042824
Synonyms: peptide-loading complex
Parent terms: is a membrane protein complex; is a endoplasmic reticulum protein-containing complex; part of endoplasmic reticulum membrane
Child terms with annotated genes: TAP complex (2); Tapasin-ERp57 complex (1)
Aspect: cellular component
Evidence codes: IBA biological aspect of ancestor; IEA electronic annotation

Genes annotated directly (1):
- CD27 (CD27 molecule): part of, IBA

Genes annotated directly: part of, IEA (4):
- CALR (calreticulin)
- PDIA3 (protein disulfide isomerase family A member 3)
- TAP1 (transporter 1, ATP binding cassette subfamily B member)
- TAP2 (transporter 2, ATP binding cassette subfamily B member)
